# PMC7326039-Table 1.XLSX-Overlap Between Gene Sets-24 Genes NOT Diff Exp At mRNA Level AND Have circRNA Detected In 1 Sample S AND circ2Lin Ratio Significantly Different Btwn Grades NR4A2

Organism: Homo sapiens
Source: Enrichr library Rummagene transcription factors
Set type: gene sets mined from supplementary tables of open-access papers
Resource: https://rummagene.com/

Genes (19):
DNAJC2, NEK1, PTPN12, SEPTIN10, ZDHHC21, BCAS1, ARB2A, RBPMS, MIPOL1, TTC13, ASAP1, OXR1, OGA, PGAP1, SPATA7, SPAG16, CCSER1, RGL3, ZBTB35

Study: PMC7326039
